# tRNA pseudouridine(32) synthase activity

Organism: Mus musculus
Source: Gene Ontology annotations
Aspect: molecular function
Evidence codes: IEA electronic annotation

Catalysis of the reaction: uridine(32) in tRNA = pseudouridine(32) in tRNA.

Genes annotated directly (1):
- Rpusd2 (RNA pseudouridylate synthase domain containing 2): enables, IEA

Identifier: GO:0160151
Parent terms: is a tRNA pseudouridine synthase activity
